Compounds and their targets, Probes & Drugs
Organism: Homo sapiens

Biprofen: PTGS1 (biochemical pActivity 7.23); PTGS2 (biochemical pActivity 7.68)
PD181757: PTGS1 (biochemical pActivity 7.3)
CLOFURAC: PTGS1 (biochemical pActivity 7.3); PTGS2 (biochemical pActivity 7.3)
PD182398: PTGS1 (biochemical pActivity 7.4)
E-5110: PTGS1 (biochemical pActivity 7.4; cellular pActivity 7.4); PTGS2 (biochemical pActivity 7.4; cellular pActivity 7.4); ALOX5 (biochemical pActivity 5.37; cellular pActivity 5.67)
flurbiprofen axetil: PTGS1 (biochemical pActivity 7.59); PGR (biochemical pActivity 4.59); PDE4A (biochemical pActivity 4.7)
PD181755: PTGS1 (biochemical pActivity 7.7)
PD181758: PTGS1 (biochemical pActivity 7.7)
PD182406: PTGS1 (biochemical pActivity 7.7)
PD182407: PTGS1 (biochemical pActivity 8.0)
PD180742: PTGS1 (biochemical pActivity 9.0); PTGS2 (biochemical pActivity 5.66)
PD206986: PTGS1 (cellular pActivity 4.75); PTGS2 (cellular pActivity 4.75); ALOX5 (cellular pActivity 4.75)
L-778736: PTGS1 (cellular pActivity 5.25); PTGS2 (biochemical pActivity 7.52; cellular pActivity 7.7)
UR-8877: PTGS1 (cellular pActivity 5.66); PTGS2 (biochemical pActivity 7.57; cellular pActivity 8.7)
S 2474: PTGS1 (cellular pActivity 8.02); PTGS2 (cellular pActivity 8.02)
L-689,037: PTGS1 (cellular pActivity 8.7); PTGS2 (cellular pActivity 8.7)
PD137859: PTGS1 (covalent); PTGS2 (covalent)
PD137860: PTGS1 (covalent); PTGS2 (covalent)
PD137861: PTGS1 (covalent); PTGS2 (covalent)
PD137862: PTGS1 (covalent); PTGS2 (covalent)
PD137863: PTGS1 (covalent); PTGS2 (covalent)
PD137864: PTGS1 (covalent); PTGS2 (covalent)
PD137865: PTGS1 (covalent); PTGS2 (covalent)
PD137866: PTGS1 (covalent); PTGS2 (covalent)
PD137867: PTGS1 (covalent); PTGS2 (covalent)
PD137868: PTGS1 (covalent); PTGS2 (covalent)
PD137869: PTGS1 (covalent); PTGS2 (covalent)
PD137870: PTGS1 (covalent); PTGS2 (covalent)
PD137990: PTGS1 (covalent); PTGS2 (covalent)
PD137991: PTGS1 (covalent); PTGS2 (covalent)
PD137992: PTGS1 (covalent); PTGS2 (covalent)
PD137993: PTGS1 (covalent); PTGS2 (covalent)
PD137995: PTGS1 (covalent); PTGS2 (covalent)
PD137996: PTGS1 (covalent); PTGS2 (covalent)
PD137997: PTGS1 (covalent); PTGS2 (covalent)
PD137998: PTGS1 (covalent); PTGS2 (covalent)
PD138423: PTGS1 (covalent); PTGS2 (covalent)
PD138430: PTGS1 (covalent); PTGS2 (covalent)
PD138434: PTGS1 (covalent); PTGS2 (covalent)
PD138435: PTGS1 (covalent); PTGS2 (covalent)
